Compounds and their targets, Probes & Drugs
Organism: Homo sapiens

Pyrrolo-pyrrolone derivative 2: CREBBP (biochemical pActivity 5.17); BRD3 (biochemical pActivity 7.92)
Pyrrolo-pyrrolone derivative 1: CREBBP (biochemical pActivity 5.39)
CPI-637: CREBBP (biochemical pActivity 5.47)
PMID23517011C9: CREBBP (biochemical pActivity 5.61); BRD4 (inhibitor; biochemical pActivity 6.43)
MDK8228: CREBBP (biochemical pActivity 6.56); BRD4 (biochemical pActivity 5.72)
Foscenvivint: CREBBP (biochemical pActivity 6.82); CTNNB1 (biochemical pActivity 6.82); TCF4 (biochemical pActivity 6.82)
TPOP146: CREBBP (biochemical pActivity 6.87); EP300 (biochemical pActivity 6.87); BRD4 (biochemical pActivity 5.3)
DC-CPin711: CREBBP (biochemical pActivity 6.94; cellular pActivity 7.22)
CBP/p300-IN-8: CREBBP (biochemical pActivity 7.26); BRD4 (biochemical pActivity 4.3)
ML316 Analog: CREBBP (biochemical pActivity 7.42)
PD205372: CREBBP (biochemical pActivity 7.55); BRD4 (biochemical pActivity 6.32)
SGC-CBP30: CREBBP (biochemical pActivity 7.68); BRD4 (biochemical pActivity 6.07)
C646: CREBBP (biochemical pActivity 8.59); EP300 (biochemical pActivity 6.4; cellular pActivity 5.8)
JET-209: CREBBP (cellular pActivity 10.15); EP300 (cellular pActivity 9.7)
PD214999: CREBBP (cellular pActivity 5.73); EP300 (cellular pActivity 5.73); TP53 (cellular pActivity 5.73)
JET-185: CREBBP (cellular pActivity 7.4)
JET-136: CREBBP (cellular pActivity 8.42); EP300 (cellular pActivity 8.64)
JET-184: CREBBP (cellular pActivity 8.43)
JET-145: CREBBP (cellular pActivity 8.48); EP300 (cellular pActivity 9.52)
JET-179: CREBBP (cellular pActivity 8.74)
JET-129: CREBBP (cellular pActivity 8.77)
JET-130: CREBBP (cellular pActivity 8.89); EP300 (cellular pActivity 9.1)
JET-200: CREBBP (cellular pActivity 9.0); EP300 (cellular pActivity 8.72)
dCBP-1: CREBBP (cellular pActivity 9.12); EP300 (cellular pActivity 8.73)
JET-146: CREBBP (cellular pActivity 9.7)
JET-147: CREBBP (cellular pActivity 9.7); EP300 (cellular pActivity 10.0)
JET-153: CREBBP (cellular pActivity 9.7); EP300 (cellular pActivity 8.74)
CBPD-268: CREBBP (degrader; biochemical pActivity 7.96); EP300 (degrader; biochemical pActivity 8.02); CRBN (biochemical pActivity 8.74)
ischemin: CREBBP (inhibitor; biochemical pActivity 4.72)
I-CBP112: CREBBP (inhibitor; biochemical pActivity 6.85; cellular pActivity 6.82); EP300 (inhibitor; biochemical pActivity 6.2; cellular pActivity 6.78); BRD4 (biochemical pActivity 5.25; cellular pActivity 6.22)
PD194702: CREBBP (stabiliser; covalent)
PD230167: CRHBP (biochemical pActivity 4.41); CRHR2 (biochemical pActivity 4.41)
PD148287: CRHBP (biochemical pActivity 4.56); CRHR2 (biochemical pActivity 4.56)
PD224575: CRHBP (biochemical pActivity 4.86); CRHR2 (biochemical pActivity 4.86); PSMB8 (covalent)
ATPase-IN-3: CRHBP (biochemical pActivity 4.88); CRHR2 (biochemical pActivity 4.88)
PD004744: CRHBP (biochemical pActivity 5.0); CRHR2 (biochemical pActivity 5.0)
WAY-298303: CRHBP (biochemical pActivity 5.01); CRHR2 (biochemical pActivity 5.01)
PD231050: CRHBP (biochemical pActivity 5.4); CRHR2 (biochemical pActivity 5.4)
WAY-389360: CRHBP (biochemical pActivity 5.94); CRHR2 (biochemical pActivity 5.94); AMPC (biochemical pActivity 5.15)
[125I]sauvagine (frog): CRHR1 (agonist; biochemical pActivity 9.9); CRHR2 (agonist; biochemical pActivity 9.7)
